# AcoR iModulon

Organism: Pseudomonas aeruginosa PAO1
Source: iModulonDB, dataset precise411
Method: independent component analysis of an RNA expression compendium
Expression variance explained: 0.23%

Member genes:
- acoR (PA4147): transcriptional regulator AcoR [Transcription]
- PA4148: short-chain dehydrogenase [Lipid transport and metabolism]
- PA4149: hypothetical protein [Lipid transport and metabolism]
- PA4150: dehydrogenase E1 component [Energy production and conversion]
- acoB (PA4151): acetoin catabolism protein AcoB [Energy production and conversion]
- PA4152: branched-chain alpha-keto acid dehydrogenase subunit E2 [Energy production and conversion]
- PA4153: 2,3-butanediol dehydrogenase [Energy production and conversion]

Regulator: AcoR
Function: 2,3-butanediol and acetoin catabolism
Category: Carbon Source Utilization
Overlap with the known regulon: precision 86%, recall 100%
